SNAPC1
Homo sapiens, miEAA, NPInter mature

microRNAs (54):
hsa-miR-101-3p, hsa-miR-1183, hsa-miR-124-3p, hsa-miR-1277-3p, hsa-miR-1283, hsa-miR-1284, hsa-miR-1305, hsa-miR-136-3p, hsa-miR-138-2-3p, hsa-miR-142-3p, hsa-miR-16-2-3p, hsa-miR-195-3p, hsa-miR-205-3p, hsa-miR-2054, hsa-miR-223-3p, hsa-miR-25-3p, hsa-miR-300, hsa-miR-3121-3p, hsa-miR-3145-3p, hsa-miR-3163, hsa-miR-3171, hsa-miR-32-3p, hsa-miR-323a-3p, hsa-miR-338-3p, hsa-miR-34b-3p,
hsa-miR-363-3p, hsa-miR-367-3p, hsa-miR-379-3p, hsa-miR-380-3p, hsa-miR-381-3p, hsa-miR-411-3p, hsa-miR-4325, hsa-miR-4328, hsa-miR-450b-3p, hsa-miR-506-3p, hsa-miR-507, hsa-miR-520d-3p, hsa-miR-524-3p, hsa-miR-543, hsa-miR-548c-3p, hsa-miR-548x-3p, hsa-miR-556-3p, hsa-miR-557, hsa-miR-561-3p, hsa-miR-577, hsa-miR-580-3p, hsa-miR-590-3p, hsa-miR-605-5p, hsa-miR-633, hsa-miR-885-3p,
hsa-miR-889-3p, hsa-miR-92a-1-5p, hsa-miR-92b-3p, hsa-miR-943
